# protein phosphatase type 2A complex

Organism: Xenopus laevis
Source: Gene Ontology annotations
Aspect: cellular component
Evidence codes: IDA direct assay; IEA electronic annotation

A protein complex that has protein serine/threonine phosphatase activity that is polycation-stimulated (PCS), being directly stimulated by protamine, polylysine, or histone H1; it constitutes a subclass of several enzymes activated by different histones and polylysine, and consists of catalytic, scaffolding, and regulatory subunits. The catalytic and scaffolding subunits form the core enzyme, and the holoenzyme also includes the regulatory subunit.

Genes annotated directly (1):
- ppp2r2d.S (protein phosphatase 2 regulatory subunit B, delta S homeolog): part of, IDA PMID:19696736; IEA

Genes annotated directly: part of, IEA (12):
ppp2r5e.S, ppp2r5a.S, ppp2r5c.S, ppp2r2c.L, ppp2r5b.L, ppp2r2b.S, ppp2r2c.S, ppp2r2a.S, ppp2r2a.L, ppp2r5c.L, ppp2r5e.L, ppp2r2b.L

Identifier: GO:0000159
Synonyms: PP2A complex
Parent terms: is a protein serine/threonine phosphatase complex
